Compounds and their targets, Probes & Drugs
Organism: Homo sapiens

PD140510: PTPN1 (covalent)
PD140504: PTPN1 (covalent; biochemical pActivity 4.04)
p-Fluorophenacyl bromide: PTPN1 (covalent; biochemical pActivity 4.25)
PTP Inhibitor I: PTPN1 (covalent; biochemical pActivity 4.37)
PD140508: PTPN1 (covalent; biochemical pActivity 4.6)
PD140498: PTPN1 (covalent; biochemical pActivity 5.0); PTPN6 (covalent)
PTPN1-Degrader-75: PTPN1 (degrader)
p-Benzoyl-L-phenylalanine: PTPN1 (inhibitor)
PD006380: PTPN1 (inhibitor)
PD008347: PTPN1 (inhibitor)
HYDROGEN PEROXIDE: PTPN1 (inhibitor)
Sp7343-Sp7964: PTPN1 (inhibitor)
PNU177836: PTPN1 (inhibitor)
PD007813: PTPN1 (inhibitor; biochemical pActivity 4.64); PTPN2 (biochemical pActivity 4.64); PTPRB (biochemical pActivity 4.48)
PD008463: PTPN1 (inhibitor; biochemical pActivity 5.0)
PTP1B-IN-1: PTPN1 (inhibitor; biochemical pActivity 5.6)
ERTIPROTAFIB: PTPN1 (inhibitor; biochemical pActivity 5.85); IKBKB (biochemical pActivity 6.4)
TRODUSQUEMINE: PTPN1 (inhibitor; biochemical pActivity 6.0)
HPN: PTPN1 (inhibitor; biochemical pActivity 6.2)
ISOTHIAZOLIDINONE ANALOG: PTPN1 (inhibitor; biochemical pActivity 6.72); PTPN2 (cellular pActivity 6.87)
TEGEPROTAFIB: PTPN1 (inhibitor; biochemical pActivity 8.5); PTPN2 (biochemical pActivity 9.0)
(+)-4 enantiomer  [PMID: 39046805]: PTPN1 (inhibitor; biochemical pActivity 8.81)
PD059992: PTPN1 (inhibitor; covalent)
PD194436: PTPN1 (inhibitor; covalent)
Polyestradiol Phosphate: PTPN11 (biochemical pActivity 4.7)
Varinolic Acid: PTPN11 (biochemical pActivity 4.9); PTPN1 (biochemical pActivity 5.8)
SHP836: PTPN11 (biochemical pActivity 4.92; cellular pActivity 4.92)
PTP Inhibitor IV: PTPN11 (biochemical pActivity 5.75)
PHPS1: PTPN11 (biochemical pActivity 5.91)
PD085759: PTPN11 (biochemical pActivity 6.06); PTPN1 (biochemical pActivity 5.03); PTPN6 (biochemical pActivity 5.14)
SHP2 protein degrader-1: PTPN11 (biochemical pActivity 6.15; cellular pActivity 6.15)
Dimercaptosuccinic acid: PTPN11 (biochemical pActivity 6.29); PTPN5 (biochemical pActivity 4.72); DUSP3 (biochemical pActivity 5.49)
TPI-1: PTPN11 (biochemical pActivity 6.4)
IACS-15414: PTPN11 (biochemical pActivity 6.86; cellular pActivity 6.03)
SHP2-IN-13: PTPN11 (biochemical pActivity 7.05; cellular pActivity 6.22)
BBP-398: PTPN11 (biochemical pActivity 7.41)
SHP394: PTPN11 (biochemical pActivity 7.64; cellular pActivity 7.75)
PD173092: PTPN11 (biochemical pActivity 7.65; cellular pActivity 7.65)
PF-07284892: PTPN11 (biochemical pActivity 7.68)
PD128714: PTPN11 (biochemical pActivity 7.96)
